stomach inflammation
Mus musculus, Mouse Genome Informatics, Mammalian Phenotype annotations of single-gene genotypes

local accumulation of fluid, plasma proteins, and leukocytes in the stomach

Identifier: MP:0001873
Synonyms: gastritis
Parent terms: is a abnormal digestive system physiology; is a increased inflammatory response

Genes whose perturbation gives this phenotype (31):
- Slc33a1 (solute carrier family 33 (acetyl-CoA transporter), member 1): Slc33a1<tm1.1Lpu>/Slc33a1<+> PMID:24828632
- Sh3bp2 (SH3-domain binding protein 2): Sh3bp2<tm1Bjro>/Sh3bp2<tm1Bjro> PMID:17218256
- Sox2 (SRY (sex determining region Y)-box 2): Sox2<tm3(TK)Hoch>/Sox2<+> PMID:21982232
- Gkn2 (gastrokine 2): Gkn2<tm1.1(KOMP)Vlcg>/Gkn2<tm1.1(KOMP)Vlcg> PMID:26974160
- Spdef (SAM pointed domain containing ets transcription factor): Spdef<tm1Shiv>/Spdef<tm1Shiv> PMID:20801882
- Tgfb1 (transforming growth factor, beta 1): Tgfb1<tm1Doe>/Tgfb1<tm1Doe> PMID:1436033; Tgfb1<tm1Jmu>/Tgfb1<tm1Jmu> PMID:17353357; Tgfb1<tm1Rif>/Tgfb1<tm1Rif> PMID:19022904
- Il18 (interleukin 18): Il18<tm1Aki>/Il18<tm1Aki> PMID:16959946
- Runx3 (runt related transcription factor 3): Runx3<tm1Yg>/Runx3<tm1Yg> PMID:15514019
- Prkdc (protein kinase, DNA activated, catalytic polypeptide): Prkdc<scid>/Prkdc<scid> PMID:10878379
- Il4 (interleukin 4): Il4<tm1Nnt>/Il4<tm1Nnt> PMID:10878379
- Il6st (interleukin 6 signal transducer): Il6st<tm1Ern>/Il6st<tm1Ern> PMID:14699500
- Sharpin (SHANK-associated RH domain interacting protein): Sharpin<cpdm>/Sharpin<cpdm> PMID:8774148
- Relb (Relb proto-oncogene, NFKB subunit): Relb<tm1Brv>/Relb<tm1Brv> PMID:7834753
- Slc9a4 (solute carrier family 9 (sodium/hydrogen exchanger), member 4): Slc9a4<tm1Ges>/Slc9a4<tm1Ges> PMID:15684419
- A4gnt (alpha-1,4-N-acetylglucosaminyltransferase): A4gnt<tm1Jnaka>/A4gnt<tm1Jnaka> PMID:22307328
- Smad3 (SMAD family member 3): Smad3<tm1Cxd>/Smad3<tm1Cxd> PMID:10064594
- Aire (autoimmune regulator): Aire<tm1.1Doi>/Aire<tm1.1Doi> PMID:17360567; Aire<tm1Mmat>/Aire<tm1Mmat> PMID:15699112; Aire<tm1.1Doi>/Aire<tm1.1Doi> PMID:16172259; 3 more
- Ttc7 (tetratricopeptide repeat domain 7): Ttc7<fsn>/Ttc7<fsn> PMID:1325193
- Xcl1 (chemokine (C motif) ligand 1): Xcl1<tm1.1Dnax>/Xcl1<tm1.1Dnax> PMID:21300913
- Olfm4 (olfactomedin 4): Olfm4<tm1Gpro>/Olfm4<tm1Gpro> PMID:20534456
- Foxp3 (forkhead box P3): Foxp3<tm1(cre)Saka>/Y PMID:18845758
- Kcne2 (potassium voltage-gated channel, Isk-related subfamily, gene 2): Kcne2<tm1a(EUCOMM)Wtsi>/Kcne2<tm1a(EUCOMM)Wtsi> PMID:25127743
- Ifng (interferon gamma): Ifng<tm1Ts>/Ifng<tm1Ts> PMID:10878379
- Trex1 (three prime repair exonuclease 1): Trex1<tm1Tld>/Trex1<tm1Tld> PMID:22284419; Trex1<tm1Tld>/Trex1<tm1Tld> PMID:27496731
- Top3b (topoisomerase (DNA) III beta): Top3b<tm1Jcw>/Top3b<tm1Jcw> PMID:11331780
- Ocln (occludin): Ocln<tm2Sts>/Ocln<tm2Sts> PMID:11102513; Ocln<Gt(ROSA)39Tshi>/Ocln<Gt(ROSA)39Tshi> PMID:16679411; Ocln<tm1Tshi>/Ocln<tm1Tshi> PMID:16679411; 1 more
- Rnf43 (ring finger protein 43): Rnf43<em2Mage>/Rnf43<em2Mage> PMID:30884828
- Lpo (lactoperoxidase): Lpo<em1Zlu>/Lpo<em1Zlu> PMID:34127712
- Kitl (kit ligand): Kitl<Sl>/Kitl<Sl-d> PMID:1325193
- Slc9a2 (solute carrier family 9 (sodium/hydrogen exchanger), member 2): Slc9a2<tm1Ges>/Slc9a2<tm1Ges> PMID:11099134
- Gast (gastrin): Gast<tm1Lcs>/Gast<tm1Lcs> PMID:15735748
